GO term: phosphate ion binding
Species: Rattus norvegicus
Database: Gene Ontology annotations
Description: Binding to a phosphate ion.
Identifier: GO:0042301
Parent terms: is a anion binding
Aspect: molecular function
Evidence codes: IDA direct assay; IEA electronic annotation; IMP mutant phenotype; ISO sequence orthology

Genes annotated directly (7):
- Mthfd2 (methylenetetrahydrofolate dehydrogenase (NADP+ dependent) 2, methenyltetrahydrofolate cyclohydrolase): enables, IEA; ISO
- Otc (ornithine transcarbamylase): enables, IMP PMID:2290837
- Sh2b3 (SH2B adaptor protein 3): enables, IDA PMID:8524815
- G6pc1 (glucose-6-phosphatase catalytic subunit 1): enables, IEA; ISO
- Rph3a (rabphilin 3A): enables, IDA PMID:11640918
- Ptprf (protein tyrosine phosphatase, receptor type, F): enables, IDA PMID:1918076
- Gng12 (G protein subunit gamma 12): enables, IDA PMID:9492299

Genes annotated directly: enables, ISO (6):
Slc34a2 Nceh1 Rela Pde2a Stat5a Pnp
